# congenital bile acid synthesis defect 1

Organism: Mus musculus
Source: Alliance of Genome Resources disease annotations
Evidence codes: IEA electronic annotation

A congenital bile acid synthesis defect characterized by progressive cholestatic liver disease, giant cell hepatitis, malabsorption of fat and fat-soluble vitamins, increased serum bilirubin and decreased serum cholesterol that has material basis in homozygous or compound heterozygous mutation in the HSD3B7 gene on chromosome 16p.

Associated genes (1):
- Hsd3b7 (hydroxy-delta-5-steroid dehydrogenase, 3 beta- and steroid delta-isomerase 7): implicated via orthology, IEA based on HSD3B7 (Hsa)

Identifier: DOID:0111071
Synonyms: 3-beta-hydroxy-delta-5-C27-steroid oxidoreductase deficiency; CBAS1; Congenital Bile Acid Synthesis Defect Type 1 (CBAS1); deficiency of 3-beta-hydroxy-delta-5-C27-steroid oxidoreductase; HSD3B7-RELATED CONDITION
Parent terms: is a congenital bile acid synthesis defect
